Organism: Homo sapiens
Source: Harmonizome dataset GO Molecular Function Annotations 2015
Set type: molecular function

Genes (70):
- APEX1 (apurinic/apyrimidinic endodeoxyribonuclease 1)
- MBD2 (methyl-CpG binding domain protein 2)
- NEUROG3 (neurogenin 3)
- FOXO3 (forkhead box O3)
- BCL6 (BCL6 transcription repressor)
- MYOD1 (myogenic differentiation 1)
- VAX1 (ventral anterior homeobox 1)
- EP300 (EP300 lysine acetyltransferase)
- ACTB (actin beta)
- H1-0 (H1.0 linker histone)
- INSM1 (INSM transcriptional repressor 1)
- NKAP (NFKB activating protein)
- HMGA2 (high mobility group AT-hook 2)
- CHD4 (chromodomain helicase DNA binding protein 4)
- ATOH1 (atonal bHLH transcription factor 1)
- H1-8 (H1.8 linker histone)
- RBBP4 (RB binding protein 4, chromatin remodeling factor)
- SMAD3 (SMAD family member 3)
- SMARCC2 (SWI/SNF related BAF chromatin remodeling complex subunit C2)
- RXRA (retinoid X receptor alpha)
- FOXC2 (forkhead box C2)
- MTA2 (metastasis associated 1 family member 2)
- PITX2 (paired like homeodomain 2)
- NOTCH1 (notch receptor 1)
- HMGN3 (high mobility group nucleosomal binding domain 3)
- H1-1 (H1.1 linker histone, cluster member)
- H1-3 (H1.3 linker histone, cluster member)
- CTCF (CCCTC-binding factor)
- RUVBL2 (RuvB like AAA ATPase 2)
- RARA (retinoic acid receptor alpha)
- HMGN4 (high mobility group nucleosomal binding domain 4)
- ACTL6A (actin like 6A)
- EZH2 (enhancer of zeste 2 polycomb repressive complex 2 subunit)
- GATAD2B (GATA zinc finger domain containing 2B)
- MBD3 (methyl-CpG binding domain protein 3)
- MACROH2A2 (macroH2A.2 histone)
- GATA1 (GATA binding protein 1)
- HDAC1 (histone deacetylase 1)
- SMARCC1 (SWI/SNF related BAF chromatin remodeling complex subunit C1)
- MYOG (myogenin)
- WBP2 (WW domain binding protein 2)
- RCC1 (regulator of chromosome condensation 1)
- SMARCE1 (SWI/SNF related BAF chromatin remodeling complex subunit E1)
- H1-2 (H1.2 linker histone, cluster member)
- THRB (thyroid hormone receptor beta)
- SMARCA4 (SWI/SNF related BAF chromatin remodeling complex subunit ATPase 4)
- MACROH2A1 (macroH2A.1 histone)
- CLOCK (clock circadian regulator)
- GRHL2 (grainyhead like transcription factor 2)
- SMARCB1 (SWI/SNF related BAF chromatin remodeling complex subunit B1)
- H2AZ1 (H2A.Z variant histone 1)
- HDAC3 (histone deacetylase 3)
- GRHL3 (grainyhead like transcription factor 3)
- GRHL1 (grainyhead like transcription factor 1)
- HMGN2 (high mobility group nucleosomal binding domain 2)
- SRF (serum response factor)
- VAX2 (ventral anterior homeobox 2)
- ZIC2 (Zic family zinc finger 2)
- PER1 (period circadian regulator 1)
- HNRNPC (heterogeneous nuclear ribonucleoprotein C)
- H1-4 (H1.4 linker histone, cluster member)
- SMARCD2 (SWI/SNF related BAF chromatin remodeling complex subunit D2)
- H1-5 (H1.5 linker histone, cluster member)
- HMGN1 (high mobility group nucleosome binding domain 1)
- H3-5 (H3.5 histone)
- THRA (thyroid hormone receptor alpha)
- HDAC2 (histone deacetylase 2)
- MED1 (mediator complex subunit 1)
- HMGN5 (high mobility group nucleosome binding domain 5)
- PPARGC1A (PPARG coactivator 1 alpha)

Gene set: chromatin dna binding
Interacting selectively and non-covalently with DNA that is assembled into chromatin. (Gene Ontology, GO_0031490)
Link: http://amigo.geneontology.org/amigo/term/GO:0031490
